Organism: Drosophila melanogaster
Source: Gene Ontology annotations
Aspect: molecular function
Evidence codes: IBA biological aspect of ancestor; IPI physical interaction

Genes annotated directly (3):
- CtBP (C-terminal Binding Protein): enables, IBA
- htk (hat-trick): enables, IPI with N PMID:31142544
- Ubx (Ultrabithorax): enables, IPI with exd PMID:7846045

Further genes annotated to more specific terms (22):
14-3-3epsilon, 14-3-3zeta, brm, E(spl)m7-HLH, EcR, hkb, hry, hth, M1BP, mid, Ncoa6, ovo, pan, per, sd, Sirt1, so, srp, Taf9, tai, Tgi, tll

GO term: transcription coregulator binding
Binding to a transcription coregulator, a protein involved in regulation of transcription via protein-protein interactions with transcription factors and other transcription regulatory proteins. Cofactors do not bind DNA directly, but rather mediate protein-protein interactions between regulatory transcription factors and the basal transcription machinery.
Identifier: GO:0001221
Parent terms: is a transcription factor binding
Child terms with annotated genes: transcription corepressor binding (10); transcription coactivator binding (15)
